Phenotype: resistance to etoposide
Species: Schizosaccharomyces pombe
Database: PomBase single-locus phenotype annotations
Description: An increased chemical resistance phenotype observed in the vegetative growth phase of the life cycle in which cells grow in the presence of a higher concentration of etoposide than normal.
Identifier: FYPO:0003902
Synonyms: resistance to etoposide during vegetative growth; resistant to etoposide
Parent terms: is a increased resistance to chemical during vegetative growth

Genes whose perturbation gives this phenotype (14):
- gaf1 (DNA-binding transcription factor, nutrient sensing, zf-GATA-type Gaf1): gaf1+ (wild_type, Overexpression, cell growth assay) PMID:21340088
- tbf1 (DNA-binding factor Trf1): tbf1+ (wild_type, Overexpression, cell growth assay) PMID:21340088
- met9 (methylenetetrahydrofolate reductase Met9): met9+ (wild_type, Overexpression, cell growth assay) PMID:21340088
- spo5 (meiotic RNA-binding protein 1): spo5+ (wild_type, Overexpression, cell growth assay) PMID:21340088
- SPOM_SPAC23H3.11C (glucosidase): max1+ (wild_type, Overexpression, cell growth assay) PMID:21340088
- nst1 (protein nst1): nst1+ (wild_type, Overexpression, cell growth assay) PMID:21340088
- tea2 (kinesin family plus-end directed microtubule motor Tea2): tea2+ (wild_type, Overexpression, cell growth assay) PMID:21340088
- pmd1 (leptomycin transmembrane transporter Pmd1): pmd1+ (wild_type, Overexpression, cell growth assay) PMID:21340088
- ura3 (dihydroorotate dehydrogenase): ura3+ (wild_type, Overexpression, cell growth assay) PMID:21340088
- fep1 (Fe-sensing transcription factor Fep1): fep1+ (wild_type, Overexpression, cell growth assay) PMID:21340088
- gcn2 (eIF2 alpha kinase Gcn2): gcn2+ (wild_type, Overexpression, cell growth assay) PMID:21340088
- dbl8 (ATP-dependent RNA helicase Dbl8): dbl8+ (wild_type, Overexpression, cell growth assay) PMID:21340088
- win1 (MAP kinase kinase kinase Win1): win1+ (wild_type, Overexpression, cell growth assay) PMID:21340088
- por1 (voltage-dependent anion channel protein): por1+ (wild_type, Overexpression, cell growth assay) PMID:21340088
